Organism: Sus scrofa
Source: Gene Ontology annotations
Aspect: molecular function
Evidence codes: IEA electronic annotation; ISS sequence or structural similarity

Genes annotated directly (2):
- SLC45A1 (solute carrier family 45 member 1): enables, IEA
- SLC45A2 (solute carrier family 45 member 2): enables, IEA; ISS

GO term: D-glucose:proton symporter activity
Enables the transfer of a solute or solutes from one side of a membrane to the other according to the reaction: D-glucose + H+ = D-glucose + H+. Symporter activity enables the active transport of a solute across a membrane by a mechanism whereby two or more species are transported together in the same direction in a tightly coupled process not directly linked to a form of energy other than chemiosmotic energy.
Identifier: GO:0005356
Synonyms: glucose:proton symporter activity; hydrogen:glucose symporter activity
Parent terms: is a hexose:proton symporter activity; is a D-glucose transmembrane transporter activity
